# 4-Methoxyamphetamine

Organism: Homo sapiens
Source: DSigDB
Evidence: Therapeutic Target Database

Antagonist (4):
- MAOB (monoamine oxidase B)
- SLC18A2 (solute carrier family 18 member A2)
- SLC6A3 (solute carrier family 6 member 3)
- SLC6A4 (solute carrier family 6 member 4)

Agonist (3):
- ADRA1A (adrenoceptor alpha 1A)
- ADRA1D (adrenoceptor alpha 1D)
- ADRA2A (adrenoceptor alpha 2A)

Inhibitor (2):
MAOA SLC6A4
